Organism: Drosophila melanogaster
Source: Alliance of Genome Resources disease annotations
Evidence codes: IEA electronic annotation

Associated genes (4):
- Vha100-1 (Vacuolar H[+] ATPase 100kD subunit 1): implicated via orthology, IEA based on ATP6V0A2 (Hsa)
- Vha100-2 (Vacuolar H[+] ATPase 100kD subunit 2): implicated via orthology, IEA based on ATP6V0A2 (Hsa)
- Vha100-4 (Vacuolar H[+] ATPase 100kD subunit 4): implicated via orthology, IEA based on ATP6V0A2 (Hsa)
- Vha100-5 (Vacuolar H[+] ATPase 100kD subunit 5): implicated via orthology, IEA based on ATP6V0A2 (Hsa)

Disease: autosomal recessive cutis laxa type IIA
An autosomal recessive cutis laxa type II classic type that has material basis in homozygous or compound heterozygous mutations in the ATP6V0A2 gene on chromosome 12q24.
Identifier: DOID:0070134
Synonyms: ARCL2; ARCL2A; cutis laxa, Debre type; Cutis Laxa With Bone Dystrophy; CUTIS LAXA WITH CONGENITAL DISORDER OF GLYCOSYLATION; Cutis Laxa With Growth And Developmental Delay
Parent terms: is a autosomal recessive cutis laxa type II classic type
